Gene set: leukemia, lymphocytic, acute, l1; precursor cell lymphoblastic leukemia-lymphoma
Species: Homo sapiens
Database: Harmonizome dataset GAD Gene-Disease Associations
Description: disease cluster belonging to disease group cancer (Genetic Association Database)
Set type: disease
Association: gene-disease associations curated from genetic association studies
Measurement: genetic association by data aggregation from genome-wide association and other genetic association studies

Genes (10):
GSTP1, NAT2, GSTT1, NQO1, XRCC1, CYP2E1, CYP1A1, GSTM1, ERCC2, MTHFR
